Relations of Homo sapiens ABCA4 in curated interaction databases, through Pathway Commons

ABCA4 interacts with CNGB1 (BioGRID/HPRD) [PMID 10466724]; NR3C1 (BioGRID) [PMID 31182584]; RALY (IntAct/BioGRID) [PMID 30021884]; RPN2 (BioGRID) [PMID 36168628].